# Endothelial cell, Embryoid body

Organism: Homo sapiens
Source: CellMarker 2.0
Tissue: Embryoid body
Condition: normal

Marker genes (3):
- KDR (kinase insert domain receptor): single-cell sequencing (PMID 29622030)
- GNG11 (G protein subunit gamma 11): single-cell sequencing (PMID 29622030)
- ECSCR (endothelial cell surface expressed chemotaxis and apoptosis regulator): single-cell sequencing (PMID 29622030)

Cell Ontology: CL:0000115
Papers: Mapping human pluripotent stem cell differentiation pathways using high throughput single-cell RNA-sequencing. Genome biology 2018 (PMID 29622030)
